Organism: Homo sapiens
Source: ChEA3 tissue library, lymphatic
Content: genes co-expressed with the factor in samples of this tissue

Co-expressed genes (300):
RAX, ATOH1, REXO1L6P, AKIRIN1P1, YPEL5P3, CUL4AP1, VN1R69P, RP11-272P10.3, FAM166AP2, UNCX, GRXCR1, RP11-321E2.9, SOD2P1, RP11-447H19.2, C2orf69P3, LUZP4, RP11-321E2.7, CCER2, SAGE2P, RP11-551G24.3, UBE2V1P11, RP11-321E2.8, AC136352.2, NEUROD4, DYNLL1P1,
AC004022.8, CTC-575C13.4, MTND5P8, OR4C13, CRIPTOP2, AL357140.1, AL356806.3, RP3-481A17.1, MTND1P35, ZNF859P, RP11-311D14.1, SALL3, SOX1, OR7C1, AC092568.1, OR4D9, AK4P6, HMGB1P46, SGO1P1, C18orf63, ADAM24P, XPOTP1, OSBPL9P2, MTCO1P21, RP11-568G20.2,
AC104131.1, RP11-713C19.2, POU4F2, RP5-837M10.1, AP000361.2, RP1-203P18.1, KCTD9P3, RP1-136J15.5, USH2A, AC009948.7, RP11-552O4.2, PAICSP4, VTI1BP4, RPL18AP15, HEPACAM2, SHC1P1, CBLL2, RP11-25J3.2, GAPDHP24, RP11-560B16.5, KCND2, CEACAMP11, KCNJ18, CICP9, IRX2,
RP11-249L21.4, RP11-65E22.2, SEZ6L, CDK5R2, EZH2P1, CLK2P1, ZNF536, FAM90A17, RPS3AP39, PTTG3P, RAC1P4, ZNF479, BARHL1, SHISAL2B, RP11-656G20.1, CELF3, SLC31A1P1, RP11-666O2.4, RP11-234A1.1, SKA2P1, POU1F1, RP6-159A1.2, SNRPD2P1, BCRP7, SPMAP2,
MTND3P22, ACTL6B, KRT18P20, PSAPL1, CTC-441N14.4, KCNMB3P1, HNRNPH1P3, RP4-792G4.3, DNAJB3P, THAP12P1, ELOA3BP, BRAFP1, AC016734.2, RBFOX1, DUX4L32, ZMAT4, SLITRK1, RP11-697H10.1, RP11-20I20.1, RP11-301G23.1, LRTM2, MTCO3P43, SPATA46, TMEM25, SINHCAFP2,
RP11-211A18.2, PCDH8, NACA2, RP4-614C10.1, YWHAEP5, ESRRG, CHCHD2P6, RP13-638C3.6, ASIC4, MSI1, PRDX1P1, AC005477.1, RP13-492C18.2, RP1-4G17.5, ADAM11, TCP10L3, RP11-160C18.2, POLR3DP1, FDPSP2, PKIB, ISL1, TPI1P1, PCDHB18P, PANX3, SSX9P,
RPS3AP34, EIF4BP2, TTLL8, HNRNPCP6, CEACAMP10, USH1G, ELAVL3, KLHL10, ZIM2, RP1-99E18.2, INSM1, HMGB1P11, CD164L2, CHST9, BEST2, RP1-179P9.3, BCO1, SLC13A1, PCNPP5, SYT8, SEMA3E, KRT36, PSG6, AQP10, CNPY1,
RP11-475E11.9, PBOV1, SLC47A2, YWHAZP4, CYCSP48, SLC8A2, CYP2D8P, PCLO, RCOR2, RP11-101E3.5, RP11-240E2.2, AHCYP4, LDHAL6FP, FCN2, LMOD2, RP11-404F10.6, TMEM253, IGFBPL1, SPHAR, RPL7P11, CRHR2, TAC3, RPS2P48, PHB1P5, RP11-529F4.1,
MTATP6P26, AC021106.1, CFAP61, ATRNL1, YBX1P1, DPY19L2P1, NANOGP1, MC2R, RGS8, ZNF676, ELAVL4, MSH4, DPP10, DBF4P1, RP11-79L9.2, HMGN2P3, GRM8, NRXN1, NPM1P35, FEM1A, NOTUM, ATP2B3, POU5F1P4, PTPRQ, NHLH1,
STK32A, CNTNAP5, ATF4P3, YWHAZP2, SPDYE7P, KCNQ2, ALLC, CHEK2P2, CCDC187, SHC3, SERINC4, RP11-886H22.1, C12orf56, RRM2P3, DLX4, AC104057.1, DPPA4, RP11-369K16.1, RP11-488L18.1, ZPR1P1, PSG9, KLF2P4, TMEM215, ACRV1, REPS1,
KCNH6, SPATA2P1, SRRM3, AC234582.1, TTL, HTR1F, RPH3A, PDIA2, ACAN, MYO15A, RP11-360O19.5, ADGRA1, HNRNPA1P15, PSG1, POU3F2, CCNL1, AC145141.1, TUBB8, KCNH7, AQP4, NUFIP1P1, PCDHB12, SMIM18, TMEM240, SSXP10,
UNC79, CAVIN4, VWC2, AC000095.9, DACH1, RP11-522B15.6, RP11-110J1.2, RP11-20I23.1, ASB11, SPTBN4, COL22A1, MYT1L, CPNE6, TUBAP2, TRIM45, HINT3, TEKT2, PCSK2, KCNB2, CLEC18C, ADCYAP1, CELSR2, H4C12, MCOLN3, RP11-389C8.1

Transcription factor: TFAP2B (transcription factor AP-2 beta)
